# developmental delay with variable cardiac and renal congenital anomalies and dysmorphic facies

Organism: Rattus norvegicus
Source: Alliance of Genome Resources disease annotations
Evidence codes: IEA electronic annotation

An autosomal recessive intellectual developmental disorder characterized by congenital anomalies that mainly affect the cardiac and/or renal systems, dysmorphic craniofacial features apparent from birth, and mild to moderate neurodevelopmental delay, usually with hypotonia, delayed walking, impaired intellectual development, and poor speech acquisition, that has material basis in homozygous mutation in the PAN2 gene on chromosome 12q13.

Associated genes (1):
- Pan2 (poly(A) specific ribonuclease subunit PAN2): implicated via orthology, IEA based on PAN2 (Hsa)

Identifier: DOID:0070712
Synonyms: DEDCRF; DEVELOPMENTAL DELAY WITH VARIABLE CARDIAC AND RENAL CONGENITAL ANOMALIES AND DYSMORPHIC FACIES
Parent terms: is a autosomal recessive intellectual developmental disorder
